Organism: Homo sapiens
Source: Enrichr library lncHUB lncRNA Co-Expression
Set type: genes whose expression correlates most with the named gene across public RNA-seq samples
Resource: https://amp.pharm.mssm.edu/lnchub/

Genes (100):
ZNF540 HOXC9 PRRT1 UBAP1L NPIPA3 PSMD6 RIPPLY2 EXOC3L1 SCG5 FAM228B NOL3 TCEAL7 FBXL7 OR2C3 CREM OAZ2 CTIF GNG11 SHF KCNG4 RAMP1 LYZL4 RHBDD2 TMEM179 TTLL7
HAND2 FBXL9P GNG5 FAM43B SUGP1 TP53TG3E NPIPA5 RTL8C ATXN7L2 TLX2 AKAP8L DNASE2B TMEM120A TMOD1 CTBS TBC1D7 UCN RABAC1 CDK5R2 THOC7 SEPTIN12 NPIPA2 TP53TG3C BSCL2 NRK
B3GNT9 LIN7B BEGAIN TCEAL6 INSRR NPIPA7 DUSP26 BCL10 TERF2IP SPMAP2L RPF1 TP53TG3F TSPYL2 HTRA1 YPEL4 COPS8 SIGLEC11 SPATA1 SKOR1 OR7C1 TBXA2R AGRP GRK4 TGFBR3L SRRM3
C1orf52 DLK1 FHOD3 TP53TG3B TSTD3P SYT5 JAM3 PRKACA CCR10 PHF1 NPIPA9 PDZD7 TMEM242 FBLL1 NPIPA8 HOXC6 PRCD TDRD3 COX7A1 PHOX2A GADD45GIP1 CAMK2N2 C11orf96 TSTD2 PCSK1N

Gene list: LINC02040
